Phenotype: Slowed slurred speech
Species: Homo sapiens
Database: Human Phenotype Ontology gene annotations
Identifier: HP:0007164
Parent terms: is a Slurred speech

Genes with this phenotype in their diseases (6):
- DNAJC6 (DnaJ heat shock protein family (Hsp40) member C6): Atypical juvenile parkinsonism (ORPHA:391411, very frequent)
- MAPT (microtubule associated protein tau): Classic progressive supranuclear palsy syndrome (ORPHA:240071, frequent)
- PIDD1 (p53-induced death domain protein 1): intellectual developmental disorder, autosomal recessive 75, with neuropsychiatric features and variant lissencephaly (OMIM:619827, 3/12)
- PODXL (podocalyxin like): Atypical juvenile parkinsonism (ORPHA:391411, very frequent)
- SPG7 (SPG7 matrix AAA peptidase subunit, paraplegin): Spastic paraplegia type 7 (ORPHA:99013, frequent)
- SYNJ1 (synaptojanin 1): Atypical juvenile parkinsonism (ORPHA:391411, very frequent)
